Organism: Mus musculus
Source: Mouse Genome Informatics, Mammalian Phenotype annotations of single-gene genotypes

Genes whose perturbation gives this phenotype (4):
- Drap1 (DR1 associated protein 1): Drap1<tm1Mms>/Drap1<tm1Mms> PMID:12471260
- Fgfr1 (fibroblast growth factor receptor 1): Fgfr1<tm1Jrt>/Fgfr1<tm1Jrt> PMID:8001822; Fgfr1<tm5.2Sor>/Fgfr1<tm5.2Sor> PMID:16421190
- Plpp3 (phospholipid phosphatase 3): Plpp3<tm1Stw>/Plpp3<tm1Stw> PMID:12925589
- Tcf7l1 (transcription factor 7 like 1 (T cell specific, HMG box)): Tcf7l1<tm2Efu>/Tcf7l1<tm2Efu> PMID:14668413

Phenotype: increased axial mesoderm size
greater than average size of the part of the middle of the three primary germ layers of the embryo which includes the prechordal mesoderm and the chordamesoderm and gives rise to the prechordal plate and to the notochord
Identifier: MP:0012274
Synonyms: expanded axial mesoderm
Parent terms: is a abnormal axial mesoderm morphology
